Organism: Drosophila melanogaster
Source: Alliance of Genome Resources disease annotations
Evidence codes: IEA electronic annotation

Associated genes (1):
- slo (slowpoke): implicated via orthology, IEA based on KCNMA1 (Hsa)

Disease: cerebellar atrophy, developmental delay, and seizures
An autosomal recessive intellectual developmental disorder characterized by cerebellar atrophy, seizures, and severe developmental delay, including the inability to walk and speech limited to a few words only, that has material basis in homozygous mutation in the KCNMA1 gene on chromosome 10q22.
Identifier: DOID:0070740
Synonyms: CADEDS
Parent terms: is a autosomal recessive intellectual developmental disorder; is a epilepsy; is a Developmental Disabilities; is a primary cerebellar degeneration
